Organism: Mus musculus
Source: miEAA, GO Annotations indirect mature

microRNAs (84):
- mmu-miR-5106
- mmu-miR-345-3p
- mmu-miR-653-5p
- mmu-miR-140-5p
- mmu-miR-340-5p
- mmu-miR-1941-5p
- mmu-miR-3090-3p
- mmu-miR-876-3p
- mmu-miR-466f-3p
- mmu-miR-129-2-3p
- mmu-miR-295-3p
- mmu-miR-96-3p
- mmu-miR-3110-5p
- mmu-miR-19b-3p
- mmu-miR-196a-5p
- mmu-miR-1896
- mmu-miR-3087-3p
- mmu-miR-291a-5p
- mmu-miR-466l-5p
- mmu-miR-105
- mmu-miR-324-3p
- mmu-miR-1194
- mmu-miR-384-5p
- mmu-miR-3085-3p
- mmu-miR-470-5p
- mmu-miR-546
- mmu-miR-30a-5p
- mmu-miR-362-5p
- mmu-miR-291a-3p
- mmu-miR-148a-3p
- mmu-miR-136-5p
- mmu-miR-150-5p
- mmu-miR-30e-5p
- mmu-miR-201-5p
- mmu-miR-342-3p
- mmu-miR-34b-5p
- mmu-miR-365-3p
- mmu-miR-149-5p
- mmu-miR-590-3p
- mmu-miR-207
- mmu-miR-329-3p
- mmu-miR-3470b
- mmu-miR-466i-3p
- mmu-miR-302b-3p
- mmu-miR-26a-5p
- mmu-miR-3471
- mmu-miR-3064-5p
- mmu-miR-3067-5p
- mmu-miR-124-3p
- mmu-miR-301b-3p
- mmu-miR-30c-5p
- mmu-miR-5127
- mmu-miR-127-3p
- mmu-miR-302d-3p
- mmu-miR-713
- mmu-miR-30b-5p
- mmu-miR-196b-5p
- mmu-miR-362-3p
- mmu-miR-17-5p
- mmu-miR-291b-5p
- mmu-miR-425-5p
- mmu-miR-466d-5p
- mmu-miR-5101
- mmu-miR-3473c
- mmu-miR-34a-5p
- mmu-miR-5125
- mmu-miR-3059-5p
- mmu-miR-377-3p
- mmu-miR-343
- mmu-miR-9-5p
- mmu-miR-223-3p
- mmu-miR-153-3p
- mmu-miR-297a-5p
- mmu-miR-294-3p
- mmu-miR-122-5p
- mmu-miR-29a-3p
- mmu-miR-466k
- mmu-miR-129-1-3p
- mmu-miR-302a-3p
- mmu-miR-24-3p
- mmu-miR-467f
- mmu-miR-3106-5p
- mmu-miR-466i-5p
- mmu-miR-30d-5p

microRNA set: receptor-mediated endocytosis (GO:0006898)
